Regulon: TCX2 binding targets (part 1 of 2)
Species: Arabidopsis thaliana
Database: Plant Cistrome DAP-seq (O'Malley et al. 2016)
Family: CPP
Product: TESMIN/TSO1-like CXC 2
GEO sample: GSM1925275
Assay: DAP-seq on PCR-amplified, unmethylated leaf genomic DNA
Peaks: 17727
Target rule: peak summit from 1,000 bp upstream to 200 bp downstream of the gene start

Genes with a peak near their start (6273):
3xHMG-box1, 3xHMG-box2, 4CL3, 4CL8, 5PTASE11, A/N-InvB, A/N-InvF, AAE3, AAH, AAP2, AAP5, AAP7, AAS, ABAP1, ABCA2, ABCA3, ABCA7, ABCB14, ABCB16, ABCB19, ABCB27, ABCB29, ABCB7, ABCC12, ABCC13,
ABCD1, ABCF5, ABCG13, ABCG14, ABCG18, ABCG19, ABCG22, ABCG24, ABCG25, ABCG32, ABCG35, ABCG38, ABCG8, ABCG9, ABCI10, ABCI12, ABCI8, ABCI9, ABF1, ABF2, ABF4, ABI1, ABI3, ABI4, ABIL2,
ABIL4, ABO3, ACA10, ACBP5, ACD11, ACD2, ACI1, ACL5, ACLB-1, ACO2, ACOS5, ACP2, ACR11, ACR7, ACS, ACS10, ACS12, ACS2, ACS6, ACS9, ACT1, ACT9, ACX2, ACX5, ADA2B,
ADF1, ADF10, ADF5, ADL6, ADNT1, ADS1, ADSS, AFB2, AFB4, AFH14, AFP3, AGAL1, AGC2-1, AGD1, AGD4, AGD5, AGD8, AGL16, AGL26, AGL29, AGL31, AGL34, AGL42, AGL48, AGL53,
AGL55, AGL57, AGL61, AGL62, AGL72, AGL77, AGL8, AGL80, AGL85, AGL90, AGL95, AGO2, AGO5, AGP10, AGP12, AGP16, AGP31, AGP41, AGP5, AGT, AGT3, AHG1, AHL19, AHL22, AHP1,
AHP2, AHP4, AIG1, AIG2L, AIL6, AIL7, AILP1, AIM1, AIR1, AIR9, ALA1, ALB1, ALB4, ALD1, ALDH11A3, ALDH12A1, ALDH2C4, ALDH3F1, ALDH6B2, ALE1, ALL1, ALN, ALP, ALPHA-VPE, ALY1,
ALY3, ALY4, AMT1;2, ANL2, ANNAT2, ANT, ANT1, ANTR2, ANX1, ANX2, AO1, AO4, AOC1, AOP1, AOR, AOS, AP1, AP4.3A, APC10, APD2, APG12B, APG7, APG8A, APK, APK1A,
APK2A, APK2B, APK3, APL3, APM1, APO1, APR1, APRR4, APRR6, APS2, APS3, APT3, APTX, APX6, ARA-2, ARAC1, ARAC5, ARD4, ARF13, ARF2, ARF9, ARFA1D, ARFB1A, ARFB1B, ARFC1,
ARG1, ARGOS, ARI9, ARK3, ARLA1A, ARPC1A, ARR11, ArRABA1h, ARV1, ARV2, ASA2, ASD2, ASE1, ASG1, ASG5, ASL1, ASL5, AT-HF, AT1G01130, AT1G01300, AT1G01310, AT1G01355, AT1G01630, AT1G01710, AT1G01830,
AT1G01910, AT1G01920, AT1G01980, AT1G02260, AT1G02320, AT1G02360, AT1G02370, AT1G02475, AT1G02490, AT1G02570, AT1G02575, AT1G02610, AT1G02620, AT1G02630, AT1G02650, AT1G02740, AT1G02750, AT1G02870, AT1G02890, AT1G02952, AT1G02965, AT1G03106, AT1G03210, AT1G03220, AT1G03495,
AT1G03620, AT1G03710, AT1G03743, AT1G03810, AT1G04030, AT1G04040, AT1G04140, AT1G04150, AT1G04171, AT1G04280, AT1G04290, AT1G04295, AT1G04340, AT1G04350, AT1G04430, AT1G04445, AT1G04570, AT1G04770, AT1G04780, AT1G04790, AT1G04890, AT1G04900, AT1G04910, AT1G05020, AT1G05090,
AT1G05150, AT1G05170, AT1G05290, AT1G05291, AT1G05340, AT1G05380, AT1G05390, AT1G05440, AT1G05450, AT1G05540, AT1G05562, AT1G05870, AT1G06000, AT1G06010, AT1G06090, AT1G06440, AT1G06450, AT1G06640, AT1G06923, AT1G07070, AT1G07135, AT1G07175, AT1G07580, AT1G07690, AT1G07747,
AT1G07930, AT1G07940, AT1G08180, AT1G08220, AT1G08230, AT1G08310, AT1G08315, AT1G08800, AT1G08910, AT1G08940, AT1G09060, AT1G09150, AT1G09170, AT1G09190, AT1G09245, AT1G09260, AT1G09360, AT1G09440, AT1G09460, AT1G09470, AT1G09480, AT1G09625, AT1G09650, AT1G09880, AT1G10020,
AT1G10390, AT1G10417, AT1G10490, AT1G10530, AT1G10650, AT1G10652, AT1G10657, AT1G10690, AT1G10730, AT1G10780, AT1G10790, AT1G10800, AT1G10810, AT1G10865, AT1G10900, AT1G11112, AT1G11145, AT1G11160, AT1G11200, AT1G11390, AT1G11540, AT1G11608, AT1G11630, AT1G11640, AT1G11660,
AT1G11740, AT1G11780, AT1G11800, AT1G11860, AT1G11880, AT1G12010, AT1G12080, AT1G12310, AT1G12330, AT1G12411, AT1G12470, AT1G12530, AT1G12590, AT1G12660, AT1G12790, AT1G12830, AT1G13195, AT1G13360, AT1G13370, AT1G13460, AT1G13510, AT1G13520, AT1G13605, AT1G13607, AT1G13608,
AT1G14180, AT1G14190, AT1G14310, AT1G14580, AT1G14640, AT1G14680, AT1G14730, AT1G14810, AT1G14890, AT1G14940, AT1G14960, AT1G15060, AT1G15120, AT1G15385, AT1G15620, AT1G15670, AT1G15790, AT1G15900, AT1G16210, AT1G16220, AT1G16500, AT1G16515, AT1G16520, AT1G16750, AT1G16850,
AT1G16870, AT1G17080, AT1G17200, AT1G17255, AT1G17270, AT1G17300, AT1G17310, AT1G17330, AT1G17340, AT1G17410, AT1G17430, AT1G17490, AT1G17500, AT1G17640, AT1G17744, AT1G17780, AT1G17830, AT1G17860, AT1G17940, AT1G18390, AT1G18415, AT1G18470, AT1G18540, AT1G18735, AT1G18830,
AT1G19040, AT1G19086, AT1G19190, AT1G19200, AT1G19450, AT1G19470, AT1G19480, AT1G19500, AT1G19600, AT1G19840, AT1G19880, AT1G19980, AT1G20060, AT1G20065, AT1G20070, AT1G20132, AT1G20360, AT1G20405, AT1G20520, AT1G20530, AT1G20640, AT1G20691, AT1G20720, AT1G20730, AT1G20735,
AT1G20750, AT1G20816, AT1G20920, AT1G20940, AT1G20967, AT1G21010, AT1G21050, AT1G21070, AT1G21140, AT1G21160, AT1G21327, AT1G21500, AT1G21528, AT1G21630, AT1G21770, AT1G21810, AT1G21864, AT1G21925, AT1G21930, AT1G22030, AT1G22060, AT1G22067, AT1G22100, AT1G22120, AT1G22160,
AT1G22180, AT1G22420, AT1G22430, AT1G22460, AT1G22470, AT1G22600, AT1G22767, AT1G22980, AT1G23000, AT1G23037, AT1G23140, AT1G23170, AT1G23205, AT1G23240, AT1G23270, AT1G23300, AT1G23340, AT1G23390, AT1G23440, AT1G23500, AT1G23510, AT1G23724, AT1G23750, AT1G23890, AT1G23950,
AT1G23970, AT1G23980, AT1G24130, AT1G24200, AT1G24210, AT1G24220, AT1G24430, AT1G24480, AT1G24485, AT1G24577, AT1G24610, AT1G25230, AT1G25260, AT1G25300, AT1G25360, AT1G25480, AT1G26220, AT1G26235, AT1G26240, AT1G26300, AT1G26390, AT1G26400, AT1G26410, AT1G26420, AT1G26430,
AT1G26460, AT1G26620, AT1G26680, AT1G26710, AT1G26761, AT1G26790, AT1G26795, AT1G26799, AT1G26880, AT1G26890, AT1G26900, AT1G26920, AT1G26921, AT1G26970, AT1G27070, AT1G27090, AT1G27100, AT1G27120, AT1G27160, AT1G27210, AT1G27220, AT1G27420, AT1G27530, AT1G27540, AT1G27580,
AT1G27590, AT1G27750, AT1G27850, AT1G27890, AT1G27930, AT1G28090, AT1G28100, AT1G28190, AT1G28280, AT1G28305, AT1G28310, AT1G28375, AT1G28650, AT1G28660, AT1G28700, AT1G28710, AT1G28720, AT1G28730, AT1G28740, AT1G28860, AT1G28870, AT1G28880, AT1G28930, AT1G29000, AT1G29010,
AT1G29080, AT1G29100, AT1G29120, AT1G29220, AT1G29530, AT1G29540, AT1G29640, AT1G29840, AT1G30050, AT1G30060, AT1G30240, AT1G30470, AT1G30700, AT1G30750, AT1G30780, AT1G30814, AT1G30820, AT1G30870, AT1G30880, AT1G30920, AT1G31040, AT1G31130, AT1G31175, AT1G31240, AT1G31258,
AT1G31310, AT1G31430, AT1G31500, AT1G31510, AT1G31520, AT1G31540, AT1G31730, AT1G31772, AT1G31875, AT1G31920, AT1G32030, AT1G32090, AT1G32280, AT1G32420, AT1G32460, AT1G32570, AT1G32690, AT1G32700, AT1G32710, AT1G32740, AT1G32780, AT1G32880, AT1G32970, AT1G32975, AT1G33020,
AT1G33050, AT1G33055, AT1G33090, AT1G33102, AT1G33440, AT1G33490, AT1G33500, AT1G33530, AT1G33750, AT1G33760, AT1G33770, AT1G33780, AT1G33810, AT1G33820, AT1G33840, AT1G33890, AT1G34020, AT1G34095, AT1G34110, AT1G34200, AT1G34270, AT1G34300, AT1G34340, AT1G34392, AT1G34470,
AT1G34500, AT1G34570, AT1G34575, AT1G34580, AT1G34640, AT1G34770, AT1G35170, AT1G35183, AT1G35210, AT1G35340, AT1G35350, AT1G35400, AT1G35435, AT1G35510, AT1G35516, AT1G35610, AT1G35780, AT1G36020, AT1G36060, AT1G36070, AT1G36100, AT1G36150, AT1G36622, AT1G36640, AT1G36940,
AT1G36990, AT1G37162, AT1G38131, AT1G42430, AT1G42440, AT1G42470, AT1G42525, AT1G43010, AT1G43260, AT1G43610, AT1G43690, AT1G43770, AT1G43900, AT1G43910, AT1G44020, AT1G44080, AT1G44094, AT1G44130, AT1G44191, AT1G44608, AT1G44820, AT1G44990, AT1G45000, AT1G45010, AT1G45170,
AT1G45180, AT1G45231, AT1G45332, AT1G45403, AT1G46912, AT1G47317, AT1G47340, AT1G47380, AT1G47389, AT1G47410, AT1G47470, AT1G47480, AT1G47485, AT1G47540, AT1G47640, AT1G47730, AT1G47740, AT1G47765, AT1G47780, AT1G47830, AT1G47915, AT1G47920, AT1G47980, AT1G48010, AT1G48040,
AT1G48070, AT1G48080, AT1G48095, AT1G48100, AT1G48190, AT1G48195, AT1G48230, AT1G48490, AT1G48550, AT1G48560, AT1G48598, AT1G48610, AT1G48660, AT1G48730, AT1G48900, AT1G48950, AT1G48970, AT1G48980, AT1G49000, AT1G49010, AT1G49020, AT1G49030, AT1G49050, AT1G49100, AT1G49110,
AT1G49150, AT1G49200, AT1G49260, AT1G49330, AT1G49350, AT1G49420, AT1G49450, AT1G49560, AT1G49580, AT1G49790, AT1G49800, AT1G49850, AT1G49952, AT1G49960, AT1G49980, AT1G50000, AT1G50040, AT1G50050, AT1G50060, AT1G50160, AT1G50220, AT1G50270, AT1G50325, AT1G50340, AT1G50350,
AT1G50410, AT1G50590, AT1G50660, AT1G50680, AT1G50690, AT1G50720, AT1G50760, AT1G50880, AT1G50920, AT1G50954, AT1G50970, AT1G51030, AT1G51055, AT1G51080, AT1G51200, AT1G51230, AT1G51270, AT1G51300, AT1G51310, AT1G51320, AT1G51350, AT1G51370, AT1G51380, AT1G51400, AT1G51405,
AT1G51430, AT1G51570, AT1G51580, AT1G51830, AT1G51840, AT1G51870, AT1G51890, AT1G52050, AT1G52110, AT1G52200, AT1G52220, AT1G52310, AT1G52320, AT1G52343, AT1G52347, AT1G52430, AT1G52450, AT1G52490, AT1G52540, AT1G52615, AT1G52618, AT1G52630, AT1G52700, AT1G52820, AT1G52825,
AT1G53010, AT1G53035, AT1G53050, AT1G53070, AT1G53163, AT1G53190, AT1G53200, AT1G53210, AT1G53250, AT1G53260, AT1G53265, AT1G53282, AT1G53285, AT1G53290, AT1G53340, AT1G53345, AT1G53400, AT1G53430, AT1G53550, AT1G53635, AT1G53690, AT1G53785, AT1G53950, AT1G53970, AT1G53980,
AT1G54020, AT1G54095, AT1G54215, AT1G54240, AT1G54320, AT1G54385, AT1G54410, AT1G54420, AT1G54440, AT1G54445, AT1G54460, AT1G54575, AT1G54650, AT1G54680, AT1G54740, AT1G54775, AT1G54790, AT1G54820, AT1G54860, AT1G54880, AT1G55210, AT1G55240, AT1G55265, AT1G55280, AT1G55380,
AT1G55550, AT1G55690, AT1G55700, AT1G55790, AT1G55840, AT1G55890, AT1G55980, AT1G56140, AT1G56210, AT1G56230, AT1G56270, AT1G56290, AT1G56400, AT1G56415, AT1G56418, AT1G56420, AT1G56520, AT1G56530, AT1G56553, AT1G56620, AT1G56630, AT1G56660, AT1G56670, AT1G56680, AT1G57565,
AT1G57670, AT1G57700, AT1G57720, AT1G57730, AT1G57760, AT1G57775, AT1G57777, AT1G57830, AT1G57860, AT1G58007, AT1G58060, AT1G58070, AT1G58110, AT1G58242, AT1G58265, AT1G58280, AT1G58320, AT1G58420, AT1G58460, AT1G59453, AT1G59535, AT1G59570, AT1G59675, AT1G59722, AT1G59725,
AT1G59800, AT1G59860, AT1G59960, AT1G59970, AT1G60060, AT1G60080, AT1G60110, AT1G60400, AT1G60410, AT1G60505, AT1G60525, AT1G60545, AT1G60610, AT1G60670, AT1G60730, AT1G60740, AT1G60750, AT1G60760, AT1G60890, AT1G60900, AT1G61030, AT1G61060, AT1G61100, AT1G61105, AT1G61160,
AT1G61170, AT1G61255, AT1G61330, AT1G61370, AT1G61400, AT1G61410, AT1G61415, AT1G61460, AT1G61470, AT1G61475, AT1G61600, AT1G61620, AT1G61667, AT1G61670, AT1G61688, AT1G61750, AT1G61795, AT1G61840, AT1G61890, AT1G61910, AT1G62020, AT1G62085, AT1G62190, AT1G62225, AT1G62290,
AT1G62350, AT1G62510, AT1G62770, AT1G62780, AT1G62790, AT1G62935, AT1G62950, AT1G62970, AT1G63055, AT1G63057, AT1G63170, AT1G63190, AT1G63205, AT1G63206, AT1G63295, AT1G63310, AT1G63420, AT1G63522, AT1G63530, AT1G63535, AT1G63540, AT1G63560, AT1G63600, AT1G63610, AT1G63640,
AT1G63810, AT1G63840, AT1G63960, AT1G64020, AT1G64065, AT1G64100, AT1G64300, AT1G64355, AT1G64530, AT1G64563, AT1G64580, AT1G64610, AT1G64680, AT1G64870, AT1G64890, AT1G64920, AT1G65000, AT1G65200, AT1G65210, AT1G65295, AT1G65370, AT1G65484, AT1G65500, AT1G65550, AT1G65570,
AT1G65820, AT1G65845, AT1G65850, AT1G65900, AT1G65907, AT1G65920, AT1G65990, AT1G66000, AT1G66045, AT1G66173, AT1G66210, AT1G66310, AT1G66450, AT1G66500, AT1G66530, AT1G66540, AT1G66553, AT1G66630, AT1G66640, AT1G66720, AT1G66800, AT1G66900, AT1G66930, AT1G66940, AT1G67120,
AT1G67148, AT1G67160, AT1G67210, AT1G67300, AT1G67328, AT1G67340, AT1G67420, AT1G67480, AT1G67530, AT1G67540, AT1G67570, AT1G67680, AT1G67690, AT1G67760, AT1G68070, AT1G68080, AT1G68110, AT1G68185, AT1G68238, AT1G68250, AT1G68260, AT1G68280, AT1G68360, AT1G68390, AT1G68470,
AT1G68490, AT1G68570, AT1G68580, AT1G68670, AT1G68680, AT1G68862, AT1G68940, AT1G68945, AT1G69030, AT1G69060, AT1G69190, AT1G69252, AT1G69330, AT1G69340, AT1G69400, AT1G69420, AT1G69450, AT1G69480, AT1G69550, AT1G69572, AT1G69587, AT1G69730, AT1G69790, AT1G69900, AT1G70030,
AT1G70050, AT1G70080, AT1G70220, AT1G70400, AT1G70420, AT1G70450, AT1G70518, AT1G70750, AT1G70770, AT1G70880, AT1G70900, AT1G71360, AT1G71480, AT1G71760, AT1G71870, AT1G71900, AT1G71940, AT1G71950, AT1G71970, AT1G72070, AT1G72240, AT1G72250, AT1G72340, AT1G72510, AT1G72580,
AT1G72590, AT1G72645, AT1G72700, AT1G72740, AT1G72840, AT1G72850, AT1G72852, AT1G72855, AT1G72860, AT1G72950, AT1G73020, AT1G73200, AT1G73325, AT1G73430, AT1G73460, AT1G73480, AT1G73510, AT1G73530, AT1G73610, AT1G73620, AT1G73750, AT1G73980, AT1G74010, AT1G74360, AT1G74450,
AT1G74790, AT1G74820, AT1G74990, AT1G75000, AT1G75060, AT1G75070, AT1G75150, AT1G75160, AT1G75170, AT1G75230, AT1G75290, AT1G75295, AT1G75370, AT1G75388, AT1G75400, AT1G75420, AT1G75590, AT1G75960, AT1G76020, AT1G76110, AT1G76230, AT1G76480, AT1G76580, AT1G76600, AT1G76660,
AT1G76705, AT1G76870, AT1G76880, AT1G76955, AT1G76980, AT1G77150, AT1G77260, AT1G77270, AT1G77280, AT1G77310, AT1G77400, AT1G77405, AT1G77560, AT1G77580, AT1G77600, AT1G77610, AT1G77650, AT1G77680, AT1G77682, AT1G77700, AT1G77750, AT1G77960, AT1G78200, AT1G78230, AT1G78250,
AT1G78480, AT1G78820, AT1G78840, AT1G78915, AT1G79020, AT1G79190, AT1G79210, AT1G79220, AT1G80220, AT1G80360, AT1G80430, AT1G80450, AT1G80500, AT1G80930, AT1G80940, AT1G80960, AT2G01023, AT2G01050, AT2G01330, AT2G01410, AT2G01440, AT2G01560, AT2G01600, AT2G01610, AT2G01667,
AT2G01690, AT2G01818, AT2G01990, AT2G02026, AT2G02050, AT2G02160, AT2G02400, AT2G02510, AT2G02590, AT2G02720, AT2G02780, AT2G03040, AT2G03110, AT2G03240, AT2G03250, AT2G03280, AT2G03290, AT2G03350, AT2G03390, AT2G03410, AT2G03430, AT2G03560, AT2G03667, AT2G03690, AT2G03700,
AT2G03780, AT2G03913, AT2G03930, AT2G03933, AT2G03955, AT2G04034, AT2G04037, AT2G04080, AT2G04100, AT2G04220, AT2G04230, AT2G04235, AT2G04360, AT2G04480, AT2G04500, AT2G04540, AT2G04690, AT2G04700, AT2G04790, AT2G04840, AT2G04860, AT2G04870, AT2G04925, AT2G04930, AT2G04940,
AT2G05050, AT2G05120, AT2G05220, AT2G05250, AT2G05260, AT2G05310, AT2G05330, AT2G05590, AT2G05600, AT2G05632, AT2G05635, AT2G05752, AT2G05755, AT2G05812, AT2G05830, AT2G05910, AT2G05914, AT2G06000, AT2G06002, AT2G06020, AT2G06090, AT2G07042, AT2G07120, AT2G07170, AT2G07180,
AT2G07213, AT2G07215, AT2G07521, AT2G08986, AT2G09795, AT2G10020, AT2G10537, AT2G10550, AT2G10608, AT2G10921, AT2G10931, AT2G11005, AT2G11010, AT2G11271, AT2G11462, AT2G11522, AT2G11851, AT2G12875, AT2G12945, AT2G13126, AT2G13290, AT2G13295, AT2G13363, AT2G13547, AT2G13550,
AT2G13665, AT2G13690, AT2G13720, AT2G14000, AT2G14045, AT2G14095, AT2G14160, AT2G14255, AT2G14288, AT2G14289, AT2G14290, AT2G14440, AT2G14520, AT2G14830, AT2G14835, AT2G14846, AT2G14850, AT2G14860, AT2G14878, AT2G14910, AT2G15020, AT2G15185, AT2G15220, AT2G15325, AT2G15327,
AT2G15360, AT2G15440, AT2G15555, AT2G15560, AT2G15580, AT2G15610, AT2G15630, AT2G15690, AT2G15760, AT2G15830, AT2G15910, AT2G15950, AT2G15960, AT2G15980, AT2G16005, AT2G16015, AT2G16016, AT2G16030, AT2G16040, AT2G16220, AT2G16230, AT2G16240, AT2G16245, AT2G16340, AT2G16380,
AT2G16405, AT2G16460, AT2G16505, AT2G16535, AT2G16620, AT2G16660, AT2G16710, AT2G16760, AT2G16835, AT2G16860, AT2G16890, AT2G16900, AT2G16930, AT2G16940, AT2G17300, AT2G17305, AT2G17410, AT2G17500, AT2G17530, AT2G17650, AT2G17680, AT2G17723, AT2G17787, AT2G17830, AT2G17850,
AT2G17930, AT2G17940, AT2G17970, AT2G17972, AT2G18070, AT2G18090, AT2G18140, AT2G18150, AT2G18162, AT2G18200, AT2G18220, AT2G18240, AT2G18465, AT2G18490, AT2G18560, AT2G18600, AT2G18630, AT2G18670, AT2G18690, AT2G18750, AT2G18810, AT2G18840, AT2G18850, AT2G18940, AT2G19000,
AT2G19010, AT2G19060, AT2G19150, AT2G19220, AT2G19290, AT2G19320, AT2G19385, AT2G19400, AT2G19410, AT2G19440, AT2G19790, AT2G19850, AT2G19870, AT2G19880, AT2G20030, AT2G20050, AT2G20060, AT2G20070, AT2G20100, AT2G20110, AT2G20150, AT2G20210, AT2G20230, AT2G20320, AT2G20390,
AT2G20400, AT2G20463, AT2G20605, AT2G20635, AT2G20690, AT2G20721, AT2G20722, AT2G20723, AT2G21130, AT2G21188, AT2G21190, AT2G21340, AT2G21440, AT2G21520, AT2G21570, AT2G21840, AT2G21930, AT2G21990, AT2G22070, AT2G22088, AT2G22155, AT2G22200, AT2G22230, AT2G22241, AT2G22320,
AT2G22440, AT2G22460, AT2G22590, AT2G22600, AT2G22610, AT2G22720, AT2G22790, AT2G22805, AT2G22930, AT2G22941, AT2G22955, AT2G23020, AT2G23060, AT2G23067, AT2G23070, AT2G23090, AT2G23093, AT2G23148, AT2G23160, AT2G23230, AT2G23270, AT2G23530, AT2G23540, AT2G23680, AT2G23690,
AT2G23755, AT2G23820, AT2G23840, AT2G23900, AT2G23910, AT2G23960, AT2G23970, AT2G23985, AT2G24030, AT2G24240, AT2G24285, AT2G24290, AT2G24330, AT2G24530, AT2G24617, AT2G24670, AT2G24693, AT2G24735, AT2G24950, AT2G24960, AT2G24970, AT2G25130, AT2G25185, AT2G25190, AT2G25300,
AT2G25305, AT2G25310, AT2G25330, AT2G25350, AT2G25355, AT2G25370, AT2G25480, AT2G25520, AT2G25590, AT2G25605, AT2G25650, AT2G25740, AT2G25760, AT2G25790, AT2G25964, AT2G25970, AT2G26050, AT2G26120, AT2G26130, AT2G26230, AT2G26240, AT2G26440, AT2G26500, AT2G26520, AT2G26620,
AT2G26680, AT2G26730, AT2G26790, AT2G26800, AT2G26940, AT2G27080, AT2G27130, AT2G27180, AT2G27228, AT2G27229, AT2G27240, AT2G27385, AT2G27389, AT2G27390, AT2G27420, AT2G27505, AT2G27590, AT2G27680, AT2G27930, AT2G28010, AT2G28040, AT2G28080, AT2G28130, AT2G28220, AT2G28320,
AT2G28330, AT2G28370, AT2G28400, AT2G28401, AT2G28410, AT2G28540, AT2G28570, AT2G28580, AT2G28620, AT2G28625, AT2G28780, AT2G28870, AT2G29000, AT2G29020, AT2G29060, AT2G29065, AT2G29620, AT2G29670, AT2G29910, AT2G30090, AT2G30100, AT2G30120, AT2G30160, AT2G30220, AT2G30460,
AT2G30600, AT2G30615, AT2G30620, AT2G30720, AT2G30810, AT2G30820, AT2G31218, AT2G31220, AT2G31345, AT2G31480, AT2G31490, AT2G31580, AT2G31585, AT2G31620, AT2G31862, AT2G31940, AT2G31985, AT2G32030, AT2G32040, AT2G32160, AT2G32310, AT2G32415, AT2G32430, AT2G32487, AT2G32500,
AT2G32630, AT2G32730, AT2G32760, AT2G32880, AT2G32885, AT2G33320, AT2G33350, AT2G33510, AT2G33760, AT2G33780, AT2G33793, AT2G34020, AT2G34110, AT2G34170, AT2G34315, AT2G34320, AT2G34350, AT2G34590, AT2G34620, AT2G34670, AT2G34800, AT2G34890, AT2G34950, AT2G35050, AT2G35250,
AT2G35260, AT2G35310, AT2G35390, AT2G35410, AT2G35580, AT2G35585, AT2G35615, AT2G35680, AT2G35910, AT2G36026, AT2G36110, AT2G36200, AT2G36240, AT2G36410, AT2G36540, AT2G36550, AT2G36560, AT2G36670, AT2G36720, AT2G36730, AT2G36770, AT2G36780, AT2G36792, AT2G36860, AT2G36950,
AT2G37000, AT2G37420, AT2G37440, AT2G37580, AT2G37610, AT2G37750, AT2G37880, AT2G37990, AT2G38240, AT2G38330, AT2G38370, AT2G38380, AT2G38500, AT2G38630, AT2G38646, AT2G38690, AT2G38695, AT2G38780, AT2G38820, AT2G38890, AT2G38995, AT2G39000, AT2G39160, AT2G39300, AT2G39410,
AT2G39420, AT2G39540, AT2G39650, AT2G39670, AT2G39850, AT2G39851, AT2G39950, AT2G39980, AT2G40050, AT2G40116, AT2G40233, AT2G40240, AT2G40390, AT2G40500, AT2G40520, AT2G40620, AT2G40630, AT2G40720, AT2G40745, AT2G40760, AT2G40770, AT2G40780, AT2G41120, AT2G41130, AT2G41342,
AT2G41451, AT2G41710, AT2G41730, AT2G41920, AT2G42080, AT2G42100, AT2G42180, AT2G42230, AT2G42240, AT2G42270, AT2G42290, AT2G42300, AT2G42330, AT2G42350, AT2G42420, AT2G42520, AT2G42660, AT2G42760, AT2G42770, AT2G42780, AT2G42835, AT2G42970, AT2G42975, AT2G43018, AT2G43120,
AT2G43210, AT2G43240, AT2G43250, AT2G43270, AT2G43340, AT2G43371, AT2G43480, AT2G43490, AT2G43795, AT2G43800, AT2G43890, AT2G44130, AT2G44210, AT2G44250, AT2G44290, AT2G44320, AT2G44330, AT2G44430, AT2G44581, AT2G44940, AT2G45010, AT2G45320, AT2G45360, AT2G45434, AT2G45720,
AT2G45750, AT2G45820, AT2G46000, AT2G46150, AT2G46170, AT2G46320, AT2G46380, AT2G46493, AT2G46550, AT2G46640, AT2G46780, AT2G46787, AT2G47010, AT2G47020, AT2G47090, AT2G47350, AT2G47540, AT2G47640, AT2G47710, AT2G47720, AT2G47890, AT3G01230, AT3G01240, AT3G01250, AT3G01260,
AT3G01300, AT3G01313, AT3G01316, AT3G01331, AT3G01350, AT3G01435, AT3G01516, AT3G01710, AT3G01810, AT3G02160, AT3G02250, AT3G02290, AT3G02300, AT3G02360, AT3G02400, AT3G02500, AT3G02590, AT3G02700, AT3G02710, AT3G02880, AT3G02910, AT3G03000, AT3G03060, AT3G03070, AT3G03080,
AT3G03180, AT3G03272, AT3G03280, AT3G03510, AT3G03580, AT3G03970, AT3G03980, AT3G04000, AT3G04130, AT3G04170, AT3G04190, AT3G04270, AT3G04470, AT3G04500, AT3G04560, AT3G04700, AT3G04732, AT3G04760, AT3G04850, AT3G04854, AT3G04997, AT3G05000, AT3G05110, AT3G05130, AT3G05152,
AT3G05160, AT3G05170, AT3G05250, AT3G05260, AT3G05300, AT3G05725, AT3G05830, AT3G05858, AT3G05905, AT3G05935, AT3G05937, AT3G05950, AT3G05975, AT3G06145, AT3G06180, AT3G06330, AT3G06340, AT3G06390, AT3G06530, AT3G06600, AT3G06610, AT3G06640, AT3G06690, AT3G06895, AT3G06920,
AT3G07030, AT3G07070, AT3G07310, AT3G07350, AT3G07400, AT3G07460, AT3G07510, AT3G07530, AT3G07540, AT3G07660, AT3G07670, AT3G07760, AT3G07830, AT3G07840, AT3G07890, AT3G07900, AT3G08762, AT3G08820, AT3G08930, AT3G08943, AT3G08947, AT3G09000, AT3G09010, AT3G09030, AT3G09060,
AT3G09080, AT3G09140, AT3G09160, AT3G09280, AT3G09405, AT3G09505, AT3G09540, AT3G09550, AT3G09620, AT3G09630, AT3G09735, AT3G09850, AT3G09863, AT3G10090, AT3G10120, AT3G10180, AT3G10190, AT3G10195, AT3G10200, AT3G10310, AT3G10585, AT3G10610, AT3G10790, AT3G10815, AT3G10820,
AT3G10890, AT3G10910, AT3G10912, AT3G10970, AT3G10974, AT3G10990, AT3G11000, AT3G11250, AT3G11310, AT3G11320, AT3G11350, AT3G11380, AT3G11591, AT3G11600, AT3G11680, AT3G11825, AT3G11880, AT3G12040, AT3G12050, AT3G12170, AT3G12340, AT3G12440, AT3G12460, AT3G12620, AT3G12775,
AT3G12955, AT3G13000, AT3G13010, AT3G13120, AT3G13130, AT3G13160, AT3G13227, AT3G13228, AT3G13277, AT3G13310, AT3G13370, AT3G13404, AT3G13580, AT3G13594, AT3G13660, AT3G13670, AT3G13677, AT3G13686, AT3G13690, AT3G13700, AT3G14205, AT3G14240, AT3G14250, AT3G14480, AT3G14530,
AT3G14540, AT3G14595, AT3G14740, AT3G14820, AT3G15140, AT3G15180, AT3G15260, AT3G15351, AT3G15358, AT3G15380, AT3G15470, AT3G15480, AT3G15490, AT3G15518, AT3G15530, AT3G15534, AT3G15536, AT3G15548, AT3G15550, AT3G15585, AT3G15680, AT3G15710, AT3G15720, AT3G15770, AT3G15810,
AT3G15890, AT3G15940, AT3G16020, AT3G16060, AT3G16080, AT3G16190, AT3G16220, AT3G16230, AT3G16530, AT3G16590, AT3G16660, AT3G16895, AT3G16900, AT3G16940, AT3G17155, AT3G17160, AT3G17225, AT3G17230, AT3G17265, AT3G17340, AT3G17350, AT3G17480, AT3G17490, AT3G17540, AT3G17620,
AT3G17626, AT3G17712, AT3G17740, AT3G17750, AT3G17770, AT3G17780, AT3G17830, AT3G17940, AT3G17950, AT3G18280, AT3G18282, AT3G18330, AT3G18360, AT3G18362, AT3G18470, AT3G18700, AT3G18770, AT3G18815, AT3G19020, AT3G19035, AT3G19100, AT3G19230, AT3G19240, AT3G19340, AT3G19360,
AT3G19480, AT3G19508, AT3G19515, AT3G19520, AT3G19630, AT3G19690, AT3G19790, AT3G19800, AT3G19895, AT3G19910, AT3G20030, AT3G20150, AT3G20155, AT3G20260, AT3G20270, AT3G20380, AT3G20450, AT3G20460, AT3G20490, AT3G20590, AT3G20680, AT3G20790, AT3G20800, AT3G20900, AT3G21100,
AT3G21120, AT3G21465, AT3G21480, AT3G21690, AT3G21755, AT3G21910, AT3G21940, AT3G21945, AT3G21960, AT3G21980, AT3G22022, AT3G22080, AT3G22090, AT3G22104, AT3G22180, AT3G22275, AT3G22410, AT3G22436, AT3G22440, AT3G22470, AT3G22530, AT3G22560, AT3G22800, AT3G22980, AT3G23040,
AT3G23060, AT3G23160, AT3G23171, AT3G23190, AT3G23255, AT3G23450, AT3G23530, AT3G23850, AT3G23970, AT3G24020, AT3G24120, AT3G24200, AT3G24230, AT3G24255, AT3G24330, AT3G24465, AT3G24490, AT3G24506, AT3G24508, AT3G24513, AT3G24517, AT3G24530, AT3G24610, AT3G24614, AT3G24615,
AT3G24640, AT3G24710, AT3G24715, AT3G24730, AT3G24740, AT3G24760, AT3G24780, AT3G24790, AT3G24830, AT3G25011, AT3G25013, AT3G25080, AT3G25099, AT3G25190, AT3G25200, AT3G25210, AT3G25260, AT3G25430, AT3G25480, AT3G25545, AT3G25590, AT3G25610, AT3G25660, AT3G25670, AT3G25680,
AT3G25805, AT3G25810, AT3G25840, AT3G25870, AT3G25910, AT3G25960, AT3G26000, AT3G26070, AT3G26100, AT3G26240, AT3G26250, AT3G26340, AT3G26370, AT3G26380, AT3G26445, AT3G26511, AT3G26560, AT3G26561, AT3G26700, AT3G26730, AT3G26747, AT3G26750, AT3G26760, AT3G26800, AT3G26890,
AT3G27090, AT3G27110, AT3G27150, AT3G27240, AT3G27250, AT3G27329, AT3G27331, AT3G27390, AT3G27410, AT3G27415, AT3G27425, AT3G27470, AT3G27473, AT3G27610, AT3G27630, AT3G27640, AT3G27700, AT3G27835, AT3G27880, AT3G27900, AT3G27930, AT3G27950, AT3G27968, AT3G27970, AT3G27990,
AT3G28370, AT3G28410, AT3G28490, AT3G28510, AT3G28520, AT3G28550, AT3G28640, AT3G28670, AT3G28680, AT3G28715, AT3G28720, AT3G28850, AT3G28880, AT3G28925, AT3G28940, AT3G28990, AT3G29000, AT3G29040, AT3G29060, AT3G29070, AT3G29075, AT3G29152, AT3G29255, AT3G29260, AT3G29305,
AT3G29310, AT3G29375, AT3G29630, AT3G29633, AT3G29635, AT3G29636, AT3G29790, AT3G29797, AT3G29970, AT3G30220, AT3G30222, AT3G30230, AT3G30235, AT3G30247, AT3G30280, AT3G30300, AT3G30320, AT3G30345, AT3G30380, AT3G30390, AT3G30456, AT3G30820, AT3G30841, AT3G32040, AT3G32904,
AT3G32940, AT3G32980, AT3G33187, AT3G41761, AT3G42140, AT3G42560, AT3G42630, AT3G42770, AT3G42800, AT3G42830, AT3G42860, AT3G42870, AT3G43120, AT3G43148, AT3G43180, AT3G43220, AT3G43240, AT3G43260, AT3G43402, AT3G43470, AT3G43490, AT3G43520, AT3G43540, AT3G43583, AT3G43630,
AT3G43660, AT3G43670, AT3G43740, AT3G43750, AT3G43833, AT3G43840, AT3G43880, AT3G44080, AT3G44091, AT3G44100, AT3G44115, AT3G44150, AT3G44160, AT3G44240, AT3G44280, AT3G44590, AT3G44700, AT3G44713, AT3G44718, AT3G44755, AT3G44783, AT3G44820, AT3G44830, AT3G44955, AT3G44960,
AT3G45090, AT3G45210, AT3G45242, AT3G45243, AT3G45252, AT3G45310, AT3G45320, AT3G45330, AT3G45450, AT3G45570, AT3G45580, AT3G45620, AT3G45630, AT3G45800, AT3G45850, AT3G45950, AT3G45955, AT3G46086, AT3G46110, AT3G46140, AT3G46210, AT3G46220, AT3G46360, AT3G46470, AT3G46480,
AT3G46630, AT3G46680, AT3G46710, AT3G46730, AT3G46901, AT3G46960, AT3G46990, AT3G47020, AT3G47140, AT3G47250, AT3G47295, AT3G47490, AT3G47530, AT3G47580, AT3G47590, AT3G47680, AT3G47910, AT3G47920, AT3G48020, AT3G48185, AT3G48205, AT3G48208, AT3G48209, AT3G48210, AT3G48220,
AT3G48540, AT3G48640, AT3G48790, AT3G48900, AT3G48940, AT3G48970, AT3G49000, AT3G49020, AT3G49030, AT3G49040, AT3G49115, AT3G49160, AT3G49200, AT3G49210, AT3G49230, AT3G49310, AT3G49350, AT3G49410, AT3G49450, AT3G49540, AT3G49630, AT3G49650, AT3G49710, AT3G49900, AT3G49910,
AT3G49980, AT3G50020, AT3G50050, AT3G50150, AT3G50180, AT3G50380, AT3G50390, AT3G50420, AT3G50430, AT3G50570, AT3G50580, AT3G50590, AT3G50620, AT3G50910, AT3G50940, AT3G50990, AT3G51010, AT3G51020, AT3G51057, AT3G51070, AT3G51120, AT3G51210, AT3G51660, AT3G51670, AT3G51915,
AT3G51940, AT3G51950, AT3G51980, AT3G51990, AT3G52360, AT3G52550, AT3G52561, AT3G52565, AT3G52570, AT3G52605, AT3G52630, AT3G52680, AT3G52700, AT3G52730, AT3G52740, AT3G52760, AT3G52765, AT3G52790, AT3G52800, AT3G52920, AT3G52990, AT3G53050, AT3G53080, AT3G53140, AT3G53170,
AT3G53490, AT3G53680, AT3G53770, AT3G53930, AT3G53940, AT3G54070, AT3G54190, AT3G54200, AT3G54310, AT3G54570, AT3G54630, AT3G54680, AT3G54780, AT3G54790, AT3G54800, AT3G54880, AT3G54930, AT3G55060, AT3G55190, AT3G55420, AT3G55485, AT3G55490, AT3G55573, AT3G55580, AT3G55677,
AT3G55720, AT3G55790, AT3G55795, AT3G55810, AT3G55820, AT3G55890, AT3G56320, AT3G56330, AT3G56460, AT3G56470, AT3G56540, AT3G56570, AT3G56730, AT3G56750, AT3G56880, AT3G57070, AT3G57072, AT3G57120, AT3G57157, AT3G57160, AT3G57170, AT3G57200, AT3G57280, AT3G57310, AT3G57320,
AT3G57400, AT3G57450, AT3G57460, AT3G57480, AT3G57540, AT3G57620, AT3G57630, AT3G57640, AT3G57680, AT3G57700, AT3G57830, AT3G57890, AT3G58035, AT3G58090, AT3G58110, AT3G58320, AT3G58440, AT3G58450, AT3G58510, AT3G58560, AT3G58570, AT3G58660, AT3G58670, AT3G58760, AT3G59020,
AT3G59070, AT3G59080, AT3G59190, AT3G59340, AT3G59350, AT3G59370, AT3G59430, AT3G59450, AT3G59480, AT3G59510, AT3G59540, AT3G59650, AT3G59660, AT3G59670, AT3G59850, AT3G59940, AT3G60150, AT3G60210, AT3G60238, AT3G60260, AT3G60270, AT3G60440, AT3G60470, AT3G60650, AT3G60700,
AT3G60710, AT3G60850, AT3G60860, AT3G60960, AT3G60990, AT3G61080, AT3G61118, AT3G61180, AT3G61200, AT3G61280, AT3G61310, AT3G61320, AT3G61410, AT3G61500, AT3G61610, AT3G61660, AT3G61723, AT3G61826, AT3G61930, AT3G62060, AT3G62180, AT3G62190, AT3G62200, AT3G62310, AT3G62350,
AT3G62499, AT3G62500, AT3G62560, AT3G62630, AT3G62710, AT3G62810, AT3G62840, AT3G62907, AT3G62970, AT3G63003, AT3G63006, AT3G63090, AT3G63450, AT3G63460, AT4G00420, AT4G00560, AT4G00610, AT4G00755, AT4G00880, AT4G00890, AT4G00920, AT4G00940, AT4G00955, AT4G00960, AT4G01020,
AT4G01090, AT4G01210, AT4G01328, AT4G01330, AT4G01350, AT4G01516, AT4G01570, AT4G01580, AT4G01671, AT4G01700, AT4G01730, AT4G01780, AT4G01880, AT4G01897, AT4G01920, AT4G01925, AT4G01990, AT4G02000, AT4G02030, AT4G02110, AT4G02120, AT4G02340, AT4G02480, AT4G02530, AT4G02550,
AT4G02555, AT4G02610, AT4G02690, AT4G02830, AT4G02840, AT4G02871, AT4G02880, AT4G02900, AT4G02930, AT4G03090, AT4G03100, AT4G03130, AT4G03140, AT4G03260, AT4G03566, AT4G03580, AT4G03635, AT4G03723, AT4G03728, AT4G03811, AT4G03827, AT4G03940, AT4G04077, AT4G04190, AT4G04200,
AT4G04320, AT4G04340, AT4G04402, AT4G04460, AT4G04630, AT4G04750, AT4G04775, AT4G04880, AT4G04925, AT4G04940, AT4G04957, AT4G04990, AT4G05060, AT4G05090, AT4G05140, AT4G05170, AT4G05265, AT4G05460, AT4G05475, AT4G05497, AT4G05620, AT4G06490, AT4G06536, AT4G06688, AT4G07380,
AT4G07390, AT4G07408, AT4G07515, AT4G07524, AT4G07675, AT4G07740, AT4G07950, AT4G07965, AT4G08025, AT4G08028, AT4G08170, AT4G08176, AT4G08190, AT4G08230, AT4G08240, AT4G08380, AT4G08406, AT4G08455, AT4G08485, AT4G08520, AT4G08530, AT4G08555, AT4G08690, AT4G08691, AT4G08800,
AT4G08875, AT4G08876, AT4G09060, AT4G09070, AT4G09090, AT4G09100, AT4G09150, AT4G09190, AT4G09340, AT4G09462, AT4G09520, AT4G09530, AT4G09560, AT4G09620, AT4G09630, AT4G09640, AT4G09670, AT4G09750, AT4G09770, AT4G09775, AT4G09810, AT4G10030, AT4G10060, AT4G10080, AT4G10110,
AT4G10112, AT4G10130, AT4G10140, AT4G10150, AT4G10160, AT4G10190, AT4G10200, AT4G10290, AT4G10330, AT4G10390, AT4G10450, AT4G10507, AT4G10520, AT4G10530, AT4G10613, AT4G10630, AT4G10650, AT4G10700, AT4G10810, AT4G10890, AT4G10910, AT4G11020, AT4G11040, AT4G11100, AT4G11175,
AT4G11230, AT4G11290, AT4G11310, AT4G11400, AT4G11655, AT4G11680, AT4G11690, AT4G11750, AT4G11770, AT4G11860, AT4G11870, AT4G11876, AT4G11930, AT4G11940, AT4G11970, AT4G11990, AT4G12060, AT4G12070, AT4G12150, AT4G12405, AT4G12410, AT4G12540, AT4G12650, AT4G12790, AT4G12900,
AT4G12917, AT4G12980, AT4G13070, AT4G13150, AT4G13160, AT4G13180, AT4G13220, AT4G13230, AT4G13245, AT4G13265, AT4G13270, AT4G13320, AT4G13360, AT4G13370, AT4G13450, AT4G13550, AT4G13620, AT4G13630, AT4G13730, AT4G13760, AT4G13780, AT4G13885, AT4G13970, AT4G13990, AT4G14020
